# tongue development

Organism: Rattus norvegicus
Source: Gene Ontology annotations
Aspect: biological process
Evidence codes: IEA electronic annotation; IEP expression pattern; IMP mutant phenotype; ISO sequence orthology

The process whose specific outcome is the progression of the tongue over time, from its formation to the mature structure. The tongue is the movable, muscular organ on the floor of the mouth of most vertebrates, in many other mammals is the principal organ of taste, aids in the prehension of food, in swallowing, and in modifying the voice as in speech.

Genes annotated directly (10):
- Egfr (epidermal growth factor receptor): involved in, IEP PMID:10908606
- Erbb2 (erb-b2 receptor tyrosine kinase 2): involved in, IEP PMID:10908606
- Erbb3 (erb-b2 receptor tyrosine kinase 3): involved in, IEP PMID:10908606
- Kcne2 (potassium voltage-gated channel subfamily E regulatory subunit 2): involved in, IEP PMID:15365256
- Kit (KIT proto-oncogene receptor tyrosine kinase): involved in, IEP PMID:10908606
- Nkx2-6 (NK2 homeobox 6): involved in, ISO
- Shh (sonic hedgehog signaling molecule): involved in, IMP PMID:15581865
- Six1 (SIX homeobox 1): involved in, IEA; ISO
- Six4 (SIX homeobox 4): involved in, ISO
- Wnt10a (Wnt family member 10A): involved in, IEA; ISO

Genes annotated directly: acts upstream of or within, ISO (6):
- Bnc2 (basonuclin zinc finger protein 2)
- Gli3 (GLI family zinc finger 3)
- Hand2 (heart and neural crest derivatives expressed 2)
- Lef1 (lymphoid enhancer binding factor 1)
- Prdm16 (PR/SET domain 16)
- Sox2 (SRY-box transcription factor 2)

Further genes annotated to more specific terms (14):
- Bdnf (brain-derived neurotrophic factor)
- Bmp4 (bone morphogenetic protein 4)
- Ctnnb1 (catenin beta 1)
- Cyp26b1 (cytochrome P450, family 26, subfamily b, polypeptide 1)
- Fuz (fuzzy planar cell polarity protein)
- Hdac1 (histone deacetylase 1)
- Hdac2 (histone deacetylase 2)
- Hoxc13 (homeobox C13)
- Intu (inturned planar cell polarity protein)
- Krt13 (keratin 13)
- Ntf4 (neurotrophin 4)
- Tbx1 (T-box transcription factor 1)
- Wdpcp (WD repeat containing planar cell polarity effector)
- Wnt10b (Wnt family member 10B)

Identifier: GO:0043586
Parent terms: is a sensory organ development
Child terms with annotated genes: tongue morphogenesis (14); taste bud development (2); fungiform papilla development (7)
